GO term: nuclear pore inner ring
Species: Mus musculus
Database: Gene Ontology annotations
Description: A subcomplex of the nuclear pore complex (NPC) that forms the inner rings of the core scaffold, a lattice-like structure that gives the NPC its shape and strength. In S. cerevisiae, the two inner rings are each composed of Nup192p, Nup188p, Nup170p and Nup157p. In vertebrates, the two inner rings are each composed of Nup205, Nup188 and Nup155. Components are arranged in 8-fold symmetrical 'spokes' around the central transport channel. A single 'spoke', can be isolated and is sometimes referred to as the Nup170 complex.
Identifier: GO:0044611
Synonyms: Nup170 complex
Parent terms: is a nuclear protein-containing complex; part of nuclear pore
Aspect: cellular component
Evidence codes: IBA biological aspect of ancestor

Genes annotated directly (2):
- Nup155 (nucleoporin 155): part of, IBA
- Nup188 (nucleoporin 188): part of, IBA
